GOBP_REGULATION_OF_MULTICELLULAR_ORGANISM_GROWTH
Homo sapiens, MSigDB 2026.2.Hs, GO biological process

regulation of multicellular organism growth

Exact source: GO:0040014

Members (23):
APP, BBS2, EZR, FTO, GDF15, GH1, GHR, GHRH, GHRHR, GHRL, GHSR, GNAS, MBD5, MFSD2A, PLS1, PPIB, PTCH1, SH3PXD2B, SMO, SOD1, STAT5A, STAT5B, VIL1
